# second spliceosomal transesterification activity

Organism: Rattus norvegicus
Source: Gene Ontology annotations
Aspect: molecular function
Evidence codes: IEA electronic annotation; ISO sequence orthology; ISS sequence or structural similarity

Catalysis of the second transesterification reaction of spliceosomal mRNA splicing. Ligation of the two exons occurs via a transesterification reaction where the free 3'-hydroxyl group of the 5' exon is the nucleophile attacking the 3' splice site. Non-expressed sequences are now detached from the exons. In cis splicing, the intron is in a lariat structure.

Genes annotated directly (1):
- Slu7 (spliceosome associated SLU7): enables, IEA; ISO; ISS PMID:15181151

Identifier: GO:0000386
Parent terms: is a catalytic activity, acting on RNA
